# mmu-miR-7000-5p

Organism: Mus musculus
Source: DIANA-TarBase v9

Targets supported by HITS-CLIP (8):
- Actr3 (ARP3 actin-related protein 3)
- Aff4 (AF4/FMR2 family, member 4)
- Arhgap1 (Rho GTPase activating protein 1)
- Atxn7l1 (ataxin 7-like 1)
- Gmip (Gem-interacting protein)
- Lima1 (LIM domain and actin binding 1)
- Macf1 (microtubule-actin crosslinking factor 1)
- Vps54 (VPS54 GARP complex subunit)
